# regulation of T cell differentiation

Organism: Bos taurus
Source: Gene Ontology annotations
Aspect: biological process
Evidence codes: IEA electronic annotation; ISS sequence or structural similarity

Any process that modulates the frequency, rate or extent of T cell differentiation.

Genes annotated directly (3):
- ABL1 (ABL proto-oncogene 1, non-receptor tyrosine kinase): involved in, IEA
- PRELID1 (PRELI domain containing 1): involved in, IEA; ISS
- TBX21 (T-box transcription factor 21): involved in, IEA

Further genes annotated to more specific terms (58):
DUSP10 RC3H1 VSIR BCL6 TNFSF9 TMEM131L NFKBIZ RHOH IL7 IL23A ZAP70 SOCS1 KCNK18 FOXJ1 IL4I1 SH3RF1 FOXO3 SOX12 RHOA PCK1 IRF1 IL27 CLPTM1 LOXL3 GLI3
NCKAP1L RAG1 KAT5 TGFB1 RASGRP1 EP300 GATA3 VNN1 AMBRA1 BRD2 PIK3R6 ANXA1 IL4 SART1 ZC3H8 CD27 BMP4 FOXP3 NKAP CTLA4 SHH XBP1 BOLA-DRA ASCL2 RC3H2
JAK3 ZBTB1 NLRP3 SOCS5 ZC3H12A CD69 IHH SMAD7

Identifier: GO:0045580
Synonyms: regulation of T lymphocyte differentiation; regulation of T-cell differentiation; regulation of T-lymphocyte differentiation
Parent terms: is a regulation of lymphocyte differentiation; is a regulation of T cell activation
Regulates: regulates T cell differentiation
Child terms with annotated genes: regulation of T cell differentiation in thymus (9); regulation of memory T cell differentiation (4); negative regulation of T cell differentiation (22); positive regulation of T cell differentiation (39); regulation of cytotoxic T cell differentiation (2); regulation of gamma-delta T cell differentiation (1); regulation of regulatory T cell differentiation (14); regulation of alpha-beta T cell differentiation (29); regulation of pro-T cell differentiation (1)
